# GOBP_MULTICELLULAR_ORGANISMAL_LEVEL_WATER_HOMEOSTASIS

Organism: Homo sapiens
Source: MSigDB 2026.2.Hs, GO biological process

multicellular organismal-level water homeostasis

Members (39):
- ADCY1 (adenylate cyclase 1)
- ADCY2 (adenylate cyclase 2)
- ADCY3 (adenylate cyclase 3)
- ADCY4 (adenylate cyclase 4)
- ADCY5 (adenylate cyclase 5)
- ADCY6 (adenylate cyclase 6)
- ADCY7 (adenylate cyclase 7)
- ADCY8 (adenylate cyclase 8)
- ADCY9 (adenylate cyclase 9)
- AQP1 (aquaporin 1 (Colton blood group))
- AQP2 (aquaporin 2)
- AQP3 (aquaporin 3 (Gill blood group))
- AQP4 (aquaporin 4)
- AQP6 (aquaporin 6)
- AVP (arginine vasopressin)
- AVPR2 (arginine vasopressin receptor 2)
- BPIFA1 (BPI fold containing family A member 1)
- CFTR (CF transmembrane conductance regulator)
- CYP11B2 (cytochrome P450 family 11 subfamily B member 2)
- CYP4A11 (cytochrome P450 family 4 subfamily A member 11)
- CYP4F12 (cytochrome P450 family 4 subfamily F member 12)
- CYP4F2 (cytochrome P450 family 4 subfamily F member 2)
- GNAS (GNAS complex locus)
- HAS2 (hyaluronan synthase 2)
- HYAL2 (hyaluronidase 2)
- INPP5K (inositol polyphosphate-5-phosphatase K)
- MYO5B (myosin VB)
- PRKACA (protein kinase cAMP-activated catalytic subunit alpha)
- PRKACB (protein kinase cAMP-activated catalytic subunit beta)
- PRKACG (protein kinase cAMP-activated catalytic subunit gamma)
- PRKAR1A (protein kinase cAMP-dependent type I regulatory subunit alpha)
- PRKAR1B (protein kinase cAMP-dependent type I regulatory subunit beta)
- PRKAR2A (protein kinase cAMP-dependent type II regulatory subunit alpha)
- PRKAR2B (protein kinase cAMP-dependent type II regulatory subunit beta)
- SCNN1A (sodium channel epithelial 1 subunit alpha)
- SCNN1B (sodium channel epithelial 1 subunit beta)
- SCNN1G (sodium channel epithelial 1 subunit gamma)
- TRPV4 (transient receptor potential cation channel subfamily V member 4)
- WFS1 (wolframin ER transmembrane glycoprotein)

Exact source: GO:0050891
